defense response to protozoan
Homo sapiens, Harmonizome dataset GO Biological Process Annotations 2025

Reactions triggered in response to the presence of a protozoan that act to protect the cell or organism. (Gene Ontology, GO_0042832)

Link: http://amigo.geneontology.org/amigo/term/GO:0042832
Set type: biological process
Association: gene-biological process associations from curated gene annotations
Measurement: association by literature curation

Genes (16):
- DEFA1 (defensin alpha 1)
- GBP6 (guanylate binding protein family member 6)
- BATF2 (basic leucine zipper ATF-like transcription factor 2)
- DEFB130A (defensin beta 130A)
- SLC11A1 (solute carrier family 11 member 1)
- BATF (basic leucine zipper ATF-like transcription factor)
- IRF4 (interferon regulatory factor 4)
- GBP4 (guanylate binding protein 4)
- GBP1 (guanylate binding protein 1)
- LYST (lysosomal trafficking regulator)
- CLEC7A (C-type lectin domain containing 7A)
- GBP7 (guanylate binding protein 7)
- MYD88 (MYD88 innate immune signal transduction adaptor)
- PF4 (platelet factor 4)
- NKG7 (natural killer cell granule protein 7)
- GBP2 (guanylate binding protein 2)
